GO term: protoheme IX farnesyltransferase activity
Species: Sus scrofa
Database: Gene Ontology annotations
Description: Catalysis of the reaction: protoheme IX + (2E,6E)-farnesyl diphosphate + H2O = heme O + diphosphate.
Identifier: GO:0008495
Synonyms: haem O synthase activity; heme A:farnesyltransferase activity; heme O synthase activity; protohaem IX farnesyltransferase activity
Parent terms: is a prenyltransferase activity
Aspect: molecular function
Evidence codes: IBA biological aspect of ancestor; IEA electronic annotation

Genes annotated directly (1):
- COX10 (cytochrome c oxidase assembly factor heme A:farnesyltransferase COX10): enables, IEA; IBA
